Transcription factor: CAMTA2 (calmodulin binding transcription activator 2)
Species: Homo sapiens
Database: ChEA3 tissue library, all tissues
Content: genes co-expressed with the factor in samples of this tissue

Co-expressed genes (300):
MAPK8IP3, DGKZ, MINK1, PIP5K1C, WBP2, CAMKK2, KIAA0513, DLG4, TLE5, NCDN, PPP1R12C, PPP1R9B, PACSIN1, GRIN1, PHYHIP, DNM1, GAS7, KLC2, SLC17A7, ABCA2, LYNX1, KCNJ9, PKD1, ATXN7L3, DNAJB2,
FAIM2, HCN2, CPLX1, CALM3, SBF1, TNK2, ATN1, PLEKHM2, MAP3K10, FBXL16, ACAP3, CLSTN3, TPPP, SEPTIN5, ABR, CPLX2, TOM1L2, PI4KA, SPTBN4, AGAP2, NRGN, CIC, FAM163B, WDTC1, IQSEC1,
GABRD, PRKAR1B, FBXO41, KCNH3, SLC12A5, STX1B, TOLLIP, CAMK2A, FBRS, SNCB, PSD, LGI3, ADAM11, LENG8, SNPH, HPCA, ASPNAT, PPP3R1, ITPK1, SYN1, ZER1, ZMIZ2, ATP1A3, IDS, GIT1,
KCNC3, SIRPA, GABBR1, RPH3A, PRKACA, CNTNAP1, SH3GLB2, TEF, CBX7, IQSEC2, BRSK1, CHD5, TUBB4A, BTBD2, SYN2, SNAP25, ZBTB47, REXO1, NCS1, TMEM151B, GDI1, SYNGR1, NEURL4, SLC6A17, MEF2D,
MAPRE3, KCNAB2, ANAPC2, ATP2B2, KIF5A, THRA, NGEF, NDRG2, SPRYD3, SLC8A2, SLC25A23, CADM3, PPP2R2C, VAMP2, TAOK2, SCN1B, ZNF865, KCNT1, PPFIA4, SGSM2, RUNDC3A, SUN2, LMTK3, ARHGEF25, GSK3A,
TMEM259, MAP1A, DDN, RP5-1187M17.10, KIFC2, MADD, PNPLA6, BCL2L2, CA11, CEND1, HPCAL4, USF2, SYP, CAMK2B, LMTK1, SLC25A22, PDZD4, CRTC1, GRINA, PNMA8B, KCNC1, PACS1, PRKCZ, CHRM1, MTURN,
ST6GALNAC6, ZSWIM8, RAP1GAP, CSNK1G2, SLC6A7, TESK1, SKI, BSN, PLCH2, IQSEC3, TPCN1, KCTD2, PPP2R5B, MLLT6, ZBTB4, RARA, YPEL3, GRIN2C, SIN3B, KCNJ4, RALGDS, DENND4B, GRK2, SCAF1, ADGRB2,
SNRNP70, MTSS2, NPTXR, ABHD8, CBLN3, STXBP1, AP2A1, IGSF8, SPOCK2, PAQR6, MAPK8IP2, UNC5A, RAB11FIP3, CABP1, PTK2B, CASKIN1, MAPK8IP1, AC255361.1, AK5, ZNF646, RHOBTB2, CACNA1I, VSNL1, PLEKHB1, NISCH,
CPNE6, MGRN1, PPFIA3, STX1A, AIFM3, RASGRF1, DNAJC5, ARHGEF2, DMTN, FBXW5, AGAP3, SCAMP5, CLASRP, TRAPPC14, NPTX1, SH2B1, SBNO2, PHF1, RIMS3, RAB3A, PTPN23, PRR12, ADORA1, SYNGAP1, TSC22D4,
ANKRD24, CLIP3, PDE4A, ULK1, PHF24, GNAO1, LRCH4, MIB2, NACC2, DNM2, MAN2C1, ADD1, KLF13, NRXN2, GABARAPL1, GAK, ZFYVE28, SV2B, CHN1, DIRAS1, CSNK1D, PTGDS, HDAC10, KCNS1, SLC22A17,
ABHD17A, PITPNM1, PCDHGC5, ATXN2L, CTIF, KCNA2, FKBP8, TFE3, ATP6V0C, NXPH3, PITPNM3, SORBS3, KCNQ2, PPP6R1, MPRIP, ARF3, ZBTB7A, JPH3, SRRM2, NCOR2, SCN2B, KIF1A, SF1, TSPYL2, TMEM63B,
RIPOR1, UPF1, CLCN7, EFHD2, MED25, ARAP1, SLC9A1, ZC3H7B, NDRG4, SEPTIN4, MAP7D1, RAB5B, ARHGEF11, CEP170B, INF2, RTEL1-TNFRSF6B, EHBP1L1, KNDC1, DIRAS2, STAT6, NFIC, GNB1, UBXN6, PRRT1, SULT4A1
